# GOBP_NEGATIVE_REGULATION_OF_NON_CANONICAL_NF_KAPPAB_SIGNAL_TRANSDUCTION

Organism: Mus musculus
Source: MSigDB 2026.2.Mm, GO biological process

negative regulation of non-canonical NF-kappaB signal transduction

Members (33):
- Ppm1b (protein phosphatase 1B, magnesium dependent, beta isoform)
- Rela (Rela proto-oncogene, NFKB subunit)
- Litaf (LPS-induced TN factor)
- Adipor1 (adiponectin receptor 1)
- Trim60 (tripartite motif-containing 60)
- Nlrp3 (NLR family, pyrin domain containing 3)
- Adgrg3 (adhesion G protein-coupled receptor G3)
- Capn1 (calpain 1)
- Uaca (uveal autoantigen with coiled-coil domains and ankyrin repeats)
- Ndufc2 (NADH:ubiquinone oxidoreductase subunit C2)
- Ppm1a (protein phosphatase 1A, magnesium dependent, alpha isoform)
- Nfkbia (nuclear factor of kappa light polypeptide gene enhancer in B cells inhibitor, alpha)
- Nlrp12 (NLR family, pyrin domain containing 12)
- Trim15 (tripartite motif-containing 15)
- Cyld (CYLD lysine 63 deubiquitinase)
- Fbxw11 (F-box and WD-40 domain protein 11)
- Cpne1 (copine I)
- Spi1 (Spi-1 proto-oncogene)
- Nlrc3 (NLR family, CARD domain containing 3)
- Ccn3 (cellular communication network factor 3)
- C1qtnf3 (C1q and tumor necrosis factor related protein 3)
- Mkrn2 (makorin, ring finger protein, 2)
- Ddx3x (DEAD box helicase 3, X-linked)
- Foxj1 (forkhead box J1)
- Bcl3 (B cell leukemia/lymphoma 3)
- Traf1 (TNF receptor-associated factor 1)
- Ifi35 (interferon-induced protein 35)
- Nmi (N-myc (and STAT) interactor)
- Hdac7 (histone deacetylase 7)
- Peli1 (pellino 1)
- Rassf2 (Ras association (RalGDS/AF-6) domain family member 2)
- Zc3h12a (zinc finger CCCH type containing 12A)
- Dab2ip (disabled 2 interacting protein)

Exact source: GO:1901223
